Organism: Homo sapiens
Source: Probes & Drugs

Targets (44):
- ABCB11 (ATP binding cassette subfamily B member 11): cellular pActivity 4.38
- ABCC2 (ATP binding cassette subfamily C member 2): cellular pActivity 4.81
- ABCC3 (ATP binding cassette subfamily C member 3): cellular pActivity 4.19
- ABCC4 (ATP binding cassette subfamily C member 4 (PEL blood group)): cellular pActivity 4.52
- ADORA1 (adenosine A1 receptor): biochemical pActivity 5.05
- ADORA2A (adenosine A2a receptor): biochemical pActivity 4.89
- ADORA3 (adenosine A3 receptor): biochemical pActivity 4.88
- ADRA2B (adrenoceptor alpha 2B): biochemical pActivity 5.32
- ADRA2C (adrenoceptor alpha 2C): biochemical pActivity 4.96
- ADRB1 (adrenoceptor beta 1): biochemical pActivity 4.81
- ADRB2 (adrenoceptor beta 2): biochemical pActivity 4.82
- AR (androgen receptor): biochemical pActivity 4.99
- AVPR1A (arginine vasopressin receptor 1A): biochemical pActivity 4.87
- AVPR2 (arginine vasopressin receptor 2): biochemical pActivity 4.6
- BDKRB2 (bradykinin receptor B2): biochemical pActivity 4.82
- CCKAR (cholecystokinin A receptor): biochemical pActivity 4.89
- CCKBR (cholecystokinin B receptor): biochemical pActivity 4.77
- CHRNA4 (cholinergic receptor nicotinic alpha 4 subunit): biochemical pActivity 4.74
- DRD3 (dopamine receptor D3): biochemical pActivity 5.48
- FBXO3 (F-box protein 3): biochemical pActivity 4.75
- FTL (ferritin light chain): biochemical pActivity 5.0
- GAA (alpha glucosidase): biochemical pActivity 4.7
- GHSR (growth hormone secretagogue receptor): biochemical pActivity 4.61
- HTR2C (5-hydroxytryptamine receptor 2C): biochemical pActivity 4.82
- MAPK1 (mitogen-activated protein kinase 1): biochemical pActivity 4.9
- MAPT (microtubule associated protein tau): biochemical pActivity 4.6
- MC3R (melanocortin 3 receptor): biochemical pActivity 4.48
- MC4R (melanocortin 4 receptor): biochemical pActivity 4.55
- MLNR (motilin receptor): biochemical pActivity 4.6
- NPY1R (neuropeptide Y receptor Y1): biochemical pActivity 4.81
- NR1I2 (nuclear receptor subfamily 1 group I member 2): agonist; biochemical pActivity 4.61; cellular pActivity 5.18
- OPRD1 (opioid receptor delta 1): biochemical pActivity 5.08
- OPRM1 (opioid receptor mu 1): biochemical pActivity 4.89
- PTGS2 (prostaglandin-endoperoxide synthase 2): biochemical pActivity 5.36
- RPOA: inhibitor; drug target
- RPOB: inhibitor; drug target
- RPOC: inhibitor; drug target
- RPOZ: inhibitor; drug target
- SLC29A1 (solute carrier family 29 member 1 (Augustine blood group)): biochemical pActivity 5.17
- SLC6A2 (solute carrier family 6 member 2): biochemical pActivity 4.61
- SLC6A3 (solute carrier family 6 member 3): biochemical pActivity 4.93
- SLC6A4 (solute carrier family 6 member 4): biochemical pActivity 4.72
- TBXA2R (thromboxane A2 receptor): biochemical pActivity 4.72
- THRB (thyroid hormone receptor beta): biochemical pActivity 4.12

Compound: RIFAXIMIN
